Organism: Homo sapiens
Source: Gene Ontology annotations
Aspect: cellular component
Evidence codes: IBA biological aspect of ancestor; IEA electronic annotation; ISS sequence or structural similarity

Genes annotated directly (9):
- STRCP1 (stereocilin pseudogene 1): is active in, IBA
- DCDC2 (doublecortin domain containing 2): is active in, IBA | located in, ISS; IEA
- KNCN (kinocilin): is active in, IBA | located in, IEA
- CDC14A (cell division cycle 14A): located in, ISS; IEA
- RAC1 (Rac family small GTPase 1): located in, IEA
- RSPH9 (radial spoke head component 9): located in, IEA
- STRC (stereocilin): is active in, IBA | located in, ISS; IEA
- ELMOD3 (ELMO domain containing 3): located in, IEA
- GRXCR1 (glutaredoxin and cysteine rich domain containing 1): is active in, IBA | located in, ISS; IEA

Further genes annotated to more specific terms (2):
IFT20, MKKS

GO term: kinocilium
A nonmotile primary cilium that is found at the apical surface of auditory receptor cells. The kinocilium is surrounded by actin-based stereocilia.
Identifier: GO:0060091
Parent terms: is a neuron projection; is a 9+2 non-motile cilium; part of stereocilium bundle; part of organelle
Child terms with annotated genes: kinociliary basal body (3)
